# negative regulation of prostatic bud formation (GO:0060686)

Organism: Homo sapiens
Source: miEAA, GO Annotations indirect mature

microRNAs (2):
hsa-miR-124-3p hsa-miR-516a-3p
